# inflammatory bowel disease 29

Organism: Homo sapiens
Source: Alliance of Genome Resources disease annotations
Evidence codes: IAGP association of genotype and phenotype

An inflammatory bowel disease that has material basis in heterozygous mutation in the INAVA gene on chromosome 1q32.1.

Associated genes (1):
- INAVA (innate immunity activator): implicated, IAGP

Identifier: DOID:0112155
Synonyms: IBD29
Parent terms: is a inflammatory bowel disease; is a autosomal dominant disease
